Organism: Homo sapiens
Source: Rat Genome Database Pathway Ontology annotations
Evidence codes: EXP inferred from experiment

Genes annotated directly: EXP from SMPDB (23):
- GNPNAT1 (glucosamine-phosphate N-acetyltransferase 1)
- NAGK (N-acetylglucosamine kinase)
- GMPS (guanosine monophosphate synthase)
- GOT2 (glutamic-oxaloacetic transaminase 2)
- GLUL (glutamate-ammonia ligase)
- ABAT (4-aminobutyrate aminotransferase)
- GPT (glutamic--pyruvic transaminase)
- QARS1 (glutaminyl-tRNA synthetase 1)
- GLUD1 (glutamate dehydrogenase 1)
- ALDH5A1 (aldehyde dehydrogenase 5 family member A1)
- GSR (glutathione-disulfide reductase)
- GAD1 (glutamate decarboxylase 1)
- NADSYN1 (NAD synthetase 1)
- CAD (carbamoyl-phosphate synthetase 2, aspartate transcarbamylase, and dihydroorotase)
- CPS1 (carbamoyl-phosphate synthase 1)
- GCLM (glutamate-cysteine ligase modifier subunit)
- ALDH4A1 (aldehyde dehydrogenase 4 family member A1)
- GFPT1 (glutamine--fructose-6-phosphate transaminase 1)
- PPAT (phosphoribosyl pyrophosphate amidotransferase)
- GCLC (glutamate-cysteine ligase catalytic subunit)
- EARS2 (glutamyl-tRNA synthetase 2, mitochondrial)
- GSS (glutathione synthetase)
- GLS2 (glutaminase 2)

Pathway: succinic semialdehyde dehydrogenase deficiency pathway
A rare autosomal recessive condition resulting from mutations in the enzyme involved in the metabolism of the neurotransmitter 4-aminobutyric acid (GABA).
Identifier: PW:0001649
Synonyms: 4-hydroxybutyric aciduria pathway; gamma-hydroxybutyric aciduria pathway; SSADH pathway
Parent terms: is a inborn error of amino acid metabolism pathway
